# ZIC5 (Zic family zinc finger 5)

Organism: Homo sapiens
Source: ChEA3 tissue library, other lower GI
Content: genes co-expressed with the factor in samples of this tissue

Co-expressed genes (300):
ZIC2, ZIC4, ZIC1, OR13K1P, SBK2, RP11-698E18.1, KRT6A, GAL3ST3, OR2T11, SPOCK2, LRRN4, CTC-432M15.3, SOSTDC1, AC254944.1, HOXC13, SSX1, RP11-529A4.4, GJA8, MAGEC2, FLG, CTD-2127O16.2, RP5-1158E12.2, CRIPTOP7, RP11-554D14.4, IGFL1,
TRIM49C, AC009237.17, AC009238.7, TRIM49, LEUTX, CLDN16, RP11-432M8.17, SUMO2P1, MAGEC1, MAGEA11, PRAMEF2, ABLIM1, TRBV5-4, KRT75, CDH6, TRIM53AP, RP11-688H10.1, TRIM49D1, FOXR2, OR2T3, RP11-432M8.11, MRPL45P1, TRIM43, CT47A7, WFDC9,
TRIM53BP, MRGPRX1, CTC-459F4.7, TRIM53CP, RP1-253B10.1, RP4-789D17.4, MARK2P5, IGFL1P1, RP11-415I12.2, RP11-548K12.4, PRAMEF27, PRAMEF5, RP11-554D14.3, TRBV5-7, TRBV7-4, MAGEA12, AC093698.4, ABCA4, EYA4, SSX2, RP11-366M4.19, TARDBPP1, PRAMEF34P, TRBV5-8, RP11-322L17.1,
TRIM51BP, AC090774.2, TAF9P3, LONRF2P1, WNT10A, MYL7, AC002075.3, SOD2P1, AC009237.16, BCRP9, MRPL49P2, RP11-807H22.6, RP11-321E2.8, AC005758.1, AP000705.6, RP11-811I15.1, OR2T2, UPK3B, RP4-775C13.3, RP11-746M1.2, FKBP1AP2, PDSS1P2, CARS1P2, CALHM4, AMBN,
PRAMEF12, GTF3AP2, MBD3L2, CLDN1, RP11-134E15.1, RP11-447G11.1, HMGN1P17, GYG1P2, RP11-432M8.9, GRIN2B, H2AC9P, UBTFL3, KLK5, H2BW1, MTND2P23, RP11-466C23.5, OR2W3, PRDM13, RP11-548B3.3, COL11A1, OR5AW1P, KRTAP19-7, PRPF19P1, RARRES2P8, RP11-478L17.1,
SSU72L1, RP11-25D10.2, SNRPBP1, RP11-321E2.13, FSCB, TRBV7-7, KRT80, OR7E19P, SSU72L4, MBD3L3, PPP1R10P1, DHFRP1, RP11-252I13.1, RP11-432M8.8, FAT2, AC009238.8, ACTN4, RP1-179P9.3, SNRPD2P2, AC104389.32, RP11-547M24.1, CTB-161J7.2, TRBV17, PRAMEF8, SLC6A15,
SSU72L6, GNG5B, SELENOV, ALPK2, RP11-69L16.6, GPR45, SLC38A8, TBX20, OVOL3, TENT5D, RNASEH1P2, RP11-419C19.1, PDCL2, SLC48A1, EPCIP, RP11-286B5.1, TRBV12-2, ATP6V1E1P1, ANKRD1, RP11-123C21.1, RGS7, CTC-534B23.1, SLC7A5, MAP1B, EPHA7,
NKX2-4, RP11-560I19.2, ZNF619P1, OTX1, SSX2B, RP11-167P23.4, CTD-2535P7.2, PRAMEF4, RP11-1079J22.1, RP11-1324A7.2, RP11-476J6.1, RP11-702C7.2, RP11-554D14.5, WFDC13, RP11-12D5.3, RP11-9G10.1, RP11-50D9.4, NDUFB4P9, AKAP8P1, RP4-663N10.2, HIGD1AP15, WFDC10A, MBD3L4, RP11-188I24.1, TRBV12-5,
OR51M1, MAGEA3, EMX1, TEX36, PPP4R3C, RPL31P61, RP11-344E13.1, OR11N1P, PLK2, OR2G6, RP11-548K12.10, RP5-862P8.3, RP11-198M15.1, AC000362.1, CDH2, TRBV7-8, YBX1, FGF18, RP11-680E19.2, RP11-351I24.3, RP11-735A19.2, OR51B8P, LGALS14, RASSF8, RP11-287D1.3,
TRBV12-1, GRID2, APLP1, OR2T34, AKR1C5P, HMGN3P1, PODXL, RP11-1113L8.6, RP11-718L23.1, AC006262.11, ZFP64P1, SCGB1C2, CPNE4, VIT, AC079741.2, DLX4, YWHAEP1, PRAMEF7, RP11-536C10.26, PCDHGC4, AC021876.4, TRBV14, RP11-321E2.10, RP5-1163L11.2, OR10A3,
SLC2A12, RPE65, CCKAR, LSM12P1, LL0XNC01-138C3.2, TRIM43B, PCDHAC2, TRIM48, RDH8, RP11-305F5.2, VN1R28P, CPA4, IGFBPL1, RPSAP44, PRAMEF14, HMGA1P7, AJUBA, SIGLEC30P, ST13P14, UCHL1, SLC4A10, BP-2171C21.5, OR2T32P, PCDHA12, SLC2A3P1,
ANKH, RNASEH1P1, BOLA3P1, CRB2, CES5AP1, CDK15, CTD-2311B13.10, DSC3, PIGCP2, CCNI, KLF18, AC004006.2, GCNT1P3, OR5P1P, YPEL5P1, CTD-2515C13.1, C13orf42, RP11-520B13.8, RPL12P29, PSMC1P4, STON2, RP11-731C17.1, RP11-561N12.2, CTD-2007H13.1, AC009517.2
